Relations of Homo sapiens FEZ1 in MSigDB transcription factor motif sets, through Pathway Commons

FEZ1 has its expression controlled by CREB1; FOXJ2; FOXL1; PBX1; POU1F1.